GO term: dynein intermediate chain binding
Species: Macaca mulatta
Database: Gene Ontology annotations
Description: Binding to an intermediate chain of the dynein complex.
Identifier: GO:0045505
Parent terms: is a protein binding
Aspect: molecular function
Evidence codes: IBA biological aspect of ancestor; IEA electronic annotation

Genes annotated directly: enables, IBA; IEA (14):
- DNAH2 (dynein axonemal heavy chain 2)
- DNAH7 (dynein axonemal heavy chain 7)
- DNAH3 (dynein axonemal heavy chain 3)
- DNAH5 (dynein axonemal heavy chain 5)
- DNAH8 (dynein axonemal heavy chain 8)
- DNAAF5 (dynein axonemal assembly factor 5)
- BICD1 (BICD cargo adaptor 1)
- DNAH6 (dynein axonemal heavy chain 6)
- DNAAF6 (dynein axonemal assembly factor 6)
- DYNLL1 (dynein light chain LC8-type 1)
- DNAH9 (dynein axonemal heavy chain 9)
- DNAH1 (dynein axonemal heavy chain 1)
- DYNLT2B (dynein light chain Tctex-type 2B)
- DNHD1 (dynein heavy chain domain 1)

Genes annotated directly: enables, IEA; IBA (4):
DYNC1H1, DYNC2H1, DYNLRB1, DYNLRB2

Genes annotated directly: enables, IBA (6):
DYNLT4, DYNLL2, DYNLT1, DYNLT5, DYNLT3, DYNLT2

Genes annotated directly: enables, IEA (8):
- HOOK3 (hook microtubule tethering protein 3)
- DNAH10 (dynein axonemal heavy chain 10)
- MCRS1 (microspherule protein 1)
- TRIM58 (tripartite motif containing 58)
- HTT (huntingtin)
- SPTBN5 (spectrin beta, non-erythrocytic 5)
- FRRS1L (ferric chelate reductase 1 like)
- DNAH12 (dynein axonemal heavy chain 12)
